Compound: CEFOXITIN
Species: Homo sapiens
Database: Probes & Drugs

Targets (31):
- AMPC: biochemical pActivity 4.4
- BLACTX-M-9A: inhibitor; covalent
- BLAPER-2: biochemical pActivity 6.85
- DACA: inhibitor; drug target
- DACB: inhibitor; drug target
- DACC: inhibitor; drug target
- FBXO3 (F-box protein 3): biochemical pActivity 4.8
- FOX-4: inhibitor; covalent
- FTSI: inhibitor; drug target
- HSD17B10 (hydroxysteroid 17-beta dehydrogenase 10): biochemical pActivity 4.65
- KDM4E (lysine demethylase 4E): biochemical pActivity 4.5
- MAPT (microtubule associated protein tau): biochemical pActivity 4.68
- MRCA: inhibitor; drug target
- MRCB: inhibitor; drug target
- MRDA: inhibitor; drug target
- NR1I2 (nuclear receptor subfamily 1 group I member 2): biochemical pActivity 5.4
- OXA-48: inhibitor; covalent
- PBP1B: inhibitor
- PBP2A: inhibitor
- PBP3: inhibitor
- PBP4: inhibitor; covalent
- PBPA: inhibitor
- PBPG: inhibitor
- PENA: inhibitor
- PENP: inhibitor; covalent
- POLB (DNA polymerase beta): biochemical pActivity 4.9
- PPARG (peroxisome proliferator activated receptor gamma): biochemical pActivity 4.96
- SKA: biochemical pActivity 5.48
- SLC22A8 (solute carrier family 22 member 8): cellular pActivity 4.24
- TDP1 (tyrosyl-DNA phosphodiesterase 1): biochemical pActivity 4.95
- TGR: biochemical pActivity 4.45
